Disease: syndromic microphthalmia 16
Species: Danio rerio
Database: Alliance of Genome Resources disease annotations
Description: An isolated microphthalmia that is characterized by bilateral severe microphthalmia or anophthalmia with variable presence of midline defects, including cleft lip and palate, absence of frontal and/or sphenoidal sinuses, and absent pituitary gland and that has material basis in compound heterozygous mutation in the RAX gene on chromosome 18q21.
Identifier: DOID:0060842
Synonyms: isolated microphthalmia 3; MCOP3; RAX-related condition
Parent terms: is a autosomal recessive disease; is a syndromic microphthalmia; is a isolated microphthalmia
Evidence codes: IEA electronic annotation

Associated genes (3):
- rax (retina and anterior neural fold homeobox): implicated via orthology, IEA based on RAX (Hsa)
- rx1 (retinal homeobox gene 1): implicated via orthology, IEA based on RAX (Hsa)
- rx2 (retinal homeobox gene 2): implicated via orthology, IEA based on RAX (Hsa)
